# cfa-miR-708

Organism: Canis lupus familiaris
Source: miRDB v6.0
Method: targets predicted by MirTarget, scored from 50 to 100; a score above 80 is most likely real

Predicted targets, score 80 to 90 (18):
- UTY (tetratricopeptide repeat protein)
- AMIGO1 (adhesion molecule with Ig like domain 1)
- SHPRH (SNF2 histone linker PHD RING helicase)
- NFE2L2 (NFE2 like bZIP transcription factor 2)
- LMBR1 (limb development membrane protein 1)
- STK4 (serine/threonine kinase 4)
- G3BP1 (G3BP stress granule assembly factor 1)
- GPM6A (glycoprotein M6A)
- ZNF484 (zinc finger protein 484)
- PUS7L (pseudouridine synthase 7 like)
- WARS2 (tryptophanyl tRNA synthetase 2, mitochondrial)
- MYF5 (myogenic factor 5)
- BEND2 (BEN domain containing 2)
- PRAM1 (PML-RARA regulated adaptor molecule 1)
- CYTH2 (cytohesin 2)
- SYCP2 (synaptonemal complex protein 2)
- MAPDA (N6-Methyl-AMP deaminase)
- SLC4A11 (solute carrier family 4 member 11)

Predicted targets, score 90 to 100 (3):
SLC44A5, TM6SF1, GARRE1

Transcript models since retired from RefSeq, score 80 or more (21):
XM_003639544, XM_005615489, XM_005627812, XM_005628857, XM_005631207, XM_005634856, XM_005641066, XM_014107144, XM_014107145, XM_014107146, XM_014107148, XM_014107149, XM_014107151, XM_014108058, XM_014110641, XM_014111551, XM_014114897, XM_014118135, XM_014118139, XM_014119178, XM_539054
